# mmu00561 Glycerolipid metabolism

Organism: Mus musculus
Source: miEAA, miRWalk Pathways mature

microRNAs (17):
mmu-miR-467b-5p mmu-miR-15a-5p mmu-miR-19b-3p mmu-miR-26a-5p mmu-miR-34b-5p mmu-miR-297a-5p mmu-miR-9-5p mmu-miR-149-5p mmu-miR-425-5p mmu-miR-301b-3p mmu-miR-340-5p mmu-miR-181a-5p mmu-miR-324-3p mmu-miR-758-3p mmu-miR-362-5p mmu-miR-24-3p mmu-miR-17-5p
